Organism: Homo sapiens
Source: miEAA, miRPathDB GO Biological process mature

microRNAs (90):
- hsa-miR-101-3p
- hsa-miR-10b-5p
- hsa-miR-1181
- hsa-miR-1207-5p
- hsa-miR-124-3p
- hsa-miR-125a-5p
- hsa-miR-125b-1-3p
- hsa-miR-125b-5p
- hsa-miR-126-3p
- hsa-miR-128-1-5p
- hsa-miR-128-3p
- hsa-miR-130a-3p
- hsa-miR-133a-5p
- hsa-miR-133b
- hsa-miR-135a-5p
- hsa-miR-135b-5p
- hsa-miR-138-5p
- hsa-miR-140-5p
- hsa-miR-141-3p
- hsa-miR-144-3p
- hsa-miR-145-5p
- hsa-miR-146a-5p
- hsa-miR-148a-3p
- hsa-miR-148b-3p
- hsa-miR-152-3p
- hsa-miR-153-3p
- hsa-miR-155-5p
- hsa-miR-184
- hsa-miR-185-5p
- hsa-miR-18a-5p
- hsa-miR-196a-5p
- hsa-miR-196b-5p
- hsa-miR-199a-5p
- hsa-miR-19a-3p
- hsa-miR-19b-3p
- hsa-miR-200a-3p
- hsa-miR-200a-5p
- hsa-miR-200b-3p
- hsa-miR-200b-5p
- hsa-miR-200c-3p
- hsa-miR-203a-3p
- hsa-miR-203a-5p
- hsa-miR-205-5p
- hsa-miR-206
- hsa-miR-21-5p
- hsa-miR-214-3p
- hsa-miR-219a-5p
- hsa-miR-22-3p
- hsa-miR-221-3p
- hsa-miR-224-5p
- hsa-miR-27a-3p
- hsa-miR-27b-3p
- hsa-miR-296-5p
- hsa-miR-29a-3p
- hsa-miR-29b-3p
- hsa-miR-300
- hsa-miR-302b-5p
- hsa-miR-302d-5p
- hsa-miR-30a-5p
- hsa-miR-30b-5p
- hsa-miR-30c-5p
- hsa-miR-31-5p
- hsa-miR-342-5p
- hsa-miR-34a-3p
- hsa-miR-34a-5p
- hsa-miR-34c-5p
- hsa-miR-376c-3p
- hsa-miR-378a-3p
- hsa-miR-422a
- hsa-miR-429
- hsa-miR-448
- hsa-miR-451a
- hsa-miR-452-5p
- hsa-miR-4693-5p
- hsa-miR-4756-5p
- hsa-miR-4763-3p
- hsa-miR-488-5p
- hsa-miR-491-5p
- hsa-miR-494-3p
- hsa-miR-497-5p
- hsa-miR-5003-5p
- hsa-miR-518c-3p
- hsa-miR-574-3p
- hsa-miR-624-3p
- hsa-miR-663a
- hsa-miR-6740-5p
- hsa-miR-6826-5p
- hsa-miR-744-5p
- hsa-miR-9-5p
- hsa-miR-92a-2-5p

microRNA set: epithelium development
